Factor: FUS (FUS DNA/RNA binding protein) (part 4 of 4)
Species: Homo sapiens
Database: GTRD 20.06
Method: at least one ChIP-seq meta-cluster of the factor in the promoter, -1000 to +100 bp from the transcription start site

Bound genes, continued:
REX1BD, REXO1, REXO2, REXO4, REXO5, RFC2, RFC5, RFESD, RFFL, RFK, RFNG, RFX1, RFX2, RFX3, RFXANK, RGL1, RGL2, RGL3, RGMB-AS1, RGP1, RGPD8, RGS12, RGS14, RGS17, RGS19,
RGS2, RGS20, RGS3, RGS7, RGS9, RGS9BP, RHBDD1, RHBDD2, RHBDD3, RHBDF1, RHBDF2, RHBDL1, RHBG, RHCE, RHCG, RHEB, RHNO1, RHOB, RHOBTB1, RHOBTB2, RHOBTB3, RHOC, RHOD, RHOF, RHOG,
RHOQ, RHOT1, RHOT2, RHPN1, RHPN1-AS1, RHPN2, RIC1, RIC8A, RIC8B, RICTOR, RILP, RILPL1, RIMS3, RIMS4, RIN3, RING1, RIOX1, RIOX2, RIPK1, RIPK2, RIPK4, RIPOR1, RIT1, RITA1, RLF,
RLIG1, RMC1, RMDN1, RMDN2, RMDN3, RMI1, RMI2, RMND1, RMND5B, RMP64, RMRP, RN7SKP114, RN7SKP175, RN7SL521P, RN7SL525P, RN7SL832P, RNA5SP155, RNA5SP174, RNA5SP283, RNA5SP528, RNASEH1, RNASEH1-DT, RNASEH2A, RNASEH2B, RNASEH2C,
RNASET2, RNF10, RNF103, RNF103-CHMP3, RNF11, RNF111, RNF114, RNF115, RNF123, RNF126, RNF130, RNF138, RNF139, RNF139-DT, RNF14, RNF141, RNF145, RNF149, RNF150, RNF157, RNF166, RNF167, RNF168, RNF169, RNF170,
RNF19A, RNF19B, RNF2, RNF207, RNF213, RNF213-AS1, RNF214, RNF215, RNF216, RNF216P1, RNF217, RNF220, RNF224, RNF24, RNF31, RNF32, RNF32-DT, RNF38, RNF40, RNF43, RNF44, RNF6, RNF7, RNF8, RNFT1,
RNFT1-DT, RNMT, RNPEP, RNPEPL1, RNPS1, RNU12, RNU2-37P, RNU2-63P, RNU4-2, RNU5A-1, RNU5E-1, RNU5F-1, RNU6-1020P, RNU6-2, RNU6-433P, RNU6-541P, RNU6-8, RNU6-881P, RNU6-9, RNU6-92P, RNU7-1, RNVU1-14, RNVU1-15, RNVU1-4, RNVU1-6,
RNY4P17, RO60, ROBO1, ROBO3, ROCK1, ROCK1P1, ROCK2, ROGDI, ROM1, ROMO1, ROPN1L, ROR1, RORA, RORA-AS1, RP9, RP9P, RPA1, RPAP1, RPAP2, RPAP3, RPGRIP1, RPH3AL, RPIA, RPL10, RPL10A,
RPL13, RPL13P2, RPL13P5, RPL14, RPL15, RPL17, RPL17-C18orf32, RPL18A, RPL22, RPL23A, RPL23AP5, RPL23AP7, RPL23AP70, RPL23AP79, RPL23AP82, RPL26, RPL27A, RPL35, RPL35A, RPL36, RPL36AL, RPL6, RPL7, RPL7A, RPL8,
RPLP0, RPLP1, RPLP2, RPN1, RPN2, RPP25L, RPP38, RPP38-DT, RPP40, RPRD1A, RPRD2, RPRM, RPRML, RPS10, RPS10-NUDT3, RPS15, RPS15A, RPS16, RPS17, RPS19, RPS2, RPS20, RPS21, RPS21-DT, RPS23,
RPS27L, RPS28, RPS29, RPS3, RPS6KA2, RPS6KA3, RPS6KA4, RPS6KA5, RPS6KB1, RPS6KB2, RPS6KL1, RPSAP31, RPTOR, RPUSD1, RPUSD4, RRAD, RRAGA, RRAGC-DT, RRAS2, RRBP1, RREB1, RRM2, RRN3, RRP1, RRP12,
RRP1B, RRP36, RRP7A, RRP7BP, RRP8, RRP9, RSAD1, RSAD2, RSBN1, RSPH14, RSPH3, RSPO1, RSPRY1, RSRC1, RSRP1, RTEL1, RTEL1-TNFRSF6B, RTF2, RTKN, RTKN2, RTL10, RTN3, RTN4, RTN4R, RTTN,
RUBCN, RUFY1, RUFY2, RUFY3, RUNDC3B, RUSC1, RUSC1-AS1, RUSC2, RUSF1, RUSF1-DT, RUVBL1-AS1, RUVBL2, RWDD1, RWDD2A, RWDD3, RWDD3-DT, RXRA, RXYLT1, RYK, S100A10, S100PBP, S1PR2, SAAL1, SACK1C, SACK1D,
SACK1G, SACK1H, SACM1L, SAE1, SAFB, SAFB2, SALL1, SAMD10, SAMD11, SAMD14, SAMD15, SAMD3, SAMD4B, SAMD8, SANBR, SAP130, SAP25, SAP30, SAP30-DT, SAPCD2, SAR1A, SAR1B, SARAF, SART1, SATB1,
SATB2, SATB2-AS1, SAV1, SAXO1, SAXO2, SAXO3, SAXO5, SAYSD1, SBDSP1, SBF1, SBF2, SBF2-AS1, SBNO1-AS1, SBNO2, SC5D, SCAANT1, SCAF1, SCAF4, SCAF8, SCAMP1, SCAMP1-AS1, SCAMP2, SCAMP3, SCAMP4, SCAMP5,
SCAND1, SCAND3, SCAP, SCAPER, SCARB1, SCARB2, SCARNA13, SCARNA17, SCD, SCFD1, SCLY, SCMH1-DT, SCN1B, SCN4B, SCN8A, SCN9A, SCNN1A, SCNN1B, SCNN1G, SCO1, SCO2, SCP2, SCRIB, SCRN1, SCRN2,
SCRN3, SCYL1, SDAD1P1, SDC1, SDC4, SDCBP, SDCBP2-AS1, SDCCAG8, SDE2, SDF2L1, SDF4, SDHAF1, SDHAF2, SDHAF4, SDHAP1, SDHAP3, SDHAP4, SDHB, SDK1, SEC11A, SEC11C, SEC13, SEC14L1, SEC14L5, SEC16A,
SEC1P, SEC22C, SEC23A, SEC23A-AS1, SEC24A, SEC24B, SEC24D, SEC31A, SEC61A1, SEC61A2, SEC61B, SEC63, SECISBP2, SEH1L, SEL1L2, SELENOM, SELENOO, SELENOOLP, SELENOP, SELENOS, SELENOV, SELENOW, SEMA3D, SEMA3F, SEMA4B,
SEMA4C, SEMA4F, SEMA4G, SEMA5B, SEMA6A, SEMA6B, SEMA6C, SEMA7A, SENP1, SENP3, SENP5, SENP6, SENP8, SEPHS1, SEPTIN1, SEPTIN10, SEPTIN11, SEPTIN2, SEPTIN5, SEPTIN7, SEPTIN7-DT, SEPTIN7P9, SEPTIN8, SEPTIN9, SERAC1,
SERBP1, SERGEF, SERINC5, SERPINB1, SERPINB6, SERPINB9, SERPINE2, SERTAD1, SERTAD2, SERTAD3, SERTAD3-AS1, SESN1, SESN2, SESTD1, SET, SETBP1, SETBP1-DT, SETD2, SETD3, SETD5, SETD6, SETD9, SETX, SEZ6, SEZ6L2,
SF1, SF3A1, SF3A2, SF3B2, SFI1, SFMBT1, SFPQ, SFR1, SFRP4, SFSWAP, SFT2D1, SFT2D2, SFXN1, SFXN4, SGCB, SGF29, SGK1, SGK3, SGMS1, SGMS2, SGO2, SGPL1, SGPP1, SGSH, SGSM2,
SGSM3, SGTA, SGTB, SH2B1, SH2B2, SH2B3, SH2D2A, SH2D4A, SH2D5, SH2D6, SH2D7, SH3BGR, SH3BGRL3, SH3BP1, SH3BP2, SH3GL1, SH3GL3, SH3GLB1, SH3RF1, SH3TC1, SH3YL1, SHARPIN, SHB, SHCBP1, SHFL,
SHMT1, SHOC2, SHPK, SHROOM1, SHROOM2, SHTN1, SIAH1, SIDT1, SIGIRR, SIGMAR1, SIK2, SIK3, SIL1, SIM2, SIN3A, SINHCAF, SIPA1, SIPA1L1, SIRAL1, SIRAL2, SIRPA, SIRT1, SIRT2, SIRT3, SIRT5,
SIRT6, SIRT7, SIVA1, SIX1, SIX4, SIX5, SKA3, SKI, SKIC2, SKIC8, SKIDA1, SKIL, SKP1, SLAIN1, SLBP, SLC10A3, SLC11A2, SLC12A2, SLC12A2-DT, SLC12A4, SLC12A5, SLC12A5-AS1, SLC12A6, SLC12A7, SLC13A3,
SLC13A5, SLC15A4, SLC16A1, SLC16A10, SLC16A13, SLC16A3, SLC16A5, SLC16A6, SLC16A9, SLC17A2, SLC17A5, SLC17A9, SLC18B1, SLC19A1, SLC1A1, SLC1A4, SLC1A5, SLC20A2, SLC22A23, SLC22A31, SLC22A5, SLC23A2, SLC24A1, SLC25A1, SLC25A10,
SLC25A11, SLC25A12, SLC25A13, SLC25A15, SLC25A16, SLC25A20, SLC25A22, SLC25A23, SLC25A25, SLC25A28, SLC25A30, SLC25A33, SLC25A35, SLC25A36, SLC25A37, SLC25A39, SLC25A4, SLC25A40, SLC25A42, SLC25A43, SLC25A45, SLC25A48, SLC25A5, SLC25A5-AS1, SLC25A51,
SLC25A6, SLC26A1, SLC26A11, SLC26A6, SLC27A1, SLC27A2, SLC27A3, SLC27A4, SLC29A1, SLC29A3, SLC2A1-DT, SLC2A10, SLC2A13, SLC2A4, SLC2A4RG, SLC2A6, SLC2A8, SLC30A1, SLC30A3, SLC30A5, SLC30A7, SLC31A1, SLC31A2, SLC33A1, SLC33A2,
SLC35A1, SLC35A2, SLC35A3, SLC35A4, SLC35B1, SLC35B2, SLC35B3, SLC35C1, SLC35D1, SLC35D2, SLC35D4, SLC35E1, SLC35E2B, SLC35E3, SLC35F2, SLC35F3, SLC35F6, SLC35G1, SLC35G2, SLC35H1, SLC36A4, SLC37A2, SLC37A3, SLC37A4, SLC38A1,
SLC38A12, SLC38A2, SLC38A2-AS1, SLC38A4-AS1, SLC38A9, SLC39A10, SLC39A13, SLC39A14, SLC39A6, SLC39A7, SLC3A2, SLC40A1, SLC41A1, SLC41A3, SLC41A3-AS1, SLC43A1, SLC43A2, SLC43A3, SLC44A1, SLC44A2, SLC46A1, SLC49A4, SLC4A11, SLC4A2, SLC50A1,
SLC52A2, SLC5A2, SLC5A3, SLC5A6, SLC60A2-DT, SLC61A1, SLC66A1, SLC66A2, SLC66A3, SLC67A2, SLC68A1, SLC6A6, SLC71A1, SLC71A2, SLC75A1, SLC7A5, SLC7A5P1, SLC7A6, SLC7A6OS, SLC8A2, SLC8B1, SLC9A1, SLC9A3-OT1, SLC9A5, SLC9A8,
SLC9B1, SLC9B2, SLC9D1, SLCO3A1, SLCO4A1, SLCO4C1, SLF2, SLIT1, SLK, SLMAP, SLTM, SLX9, SMAD1, SMAD2, SMAD3, SMAD5, SMAD6, SMAD7, SMAD9, SMAGP, SMAP1, SMAP2, SMARCA2, SMARCA4, SMARCB1,
SMARCC1, SMARCD1, SMARCD2, SMARCD3, SMARCE1, SMC3, SMC5, SMC6, SMCHD1, SMCO4, SMDT1, SMG1, SMG1P1, SMG1P3, SMG1P5, SMG5, SMG6, SMG7, SMG7-AS1, SMG9, SMIM1, SMIM10L1, SMIM12, SMIM13, SMIM14,
SMIM14-DT, SMIM19, SMIM2-AS1, SMIM29, SMKR1, SMNDC1, SMO, SMOX, SMPD1, SMPD2, SMPD3, SMPD4, SMPD4BP, SMS, SMTN, SMURF2, SMYD2, SMYD3, SMYD4, SMYD5, SNAI1, SNAI3, SNAP23, SNAP25-AS1, SNAP29,
SNAP47, SNAPC2, SNAPC3, SNAPC4, SNAPC5, SNAPIN, SNCAIP, SNED1, SNF8, SNHG1, SNHG10, SNHG11, SNHG12, SNHG16, SNHG19, SNHG28, SNHG29, SNHG3, SNHG31, SNHG32, SNHG5, SNHG7, SNORA14B, SNORA16A, SNORA26,
SNORA48, SNORA50C, SNORA57, SNORA73B, SNORA78, SNORC, SNORD10, SNORD104, SNORD118, SNORD12C, SNORD13, SNORD15A, SNORD2, SNORD23, SNORD26, SNORD27, SNORD28, SNORD30, SNORD42B, SNORD46, SNORD48, SNORD49A, SNORD54, SNORD55, SNORD58A,
SNORD58B, SNORD60, SNRK, SNRNP200, SNRNP25, SNRNP70, SNRPA1, SNRPA1-DT, SNRPD1, SNRPD2, SNRPD3, SNRPN, SNTB1, SNTB2, SNURF, SNX1, SNX10, SNX10-AS1, SNX11, SNX13, SNX14, SNX17, SNX18, SNX19, SNX21,
SNX22, SNX24, SNX25, SNX25P1, SNX27, SNX29, SNX3, SNX30-DT, SNX33, SNX4, SNX5, SNX7, SNX8, SNX9, SOAT1, SOBP, SOCS1, SOCS2, SOCS2-AS1, SOCS3, SOCS3-DT, SOCS4, SOCS5, SOCS6, SOCS7,
SOD2, SON, SORBS1, SORD, SORL1, SOS1, SOS2, SOWAHC, SOWAHD, SOX13, SOX18, SOX7, SOX9-AS1, SP1, SP140L, SP3, SP4, SP5, SP6, SP9, SPACA6, SPACA9, SPAG1, SPAG16, SPAG4,
SPAG9, SPART, SPART-AS1, SPAST, SPATA2, SPATA20, SPATA33, SPATS2, SPC24, SPCS1, SPCS2, SPCS3, SPECC1, SPECC1-DT, SPECC1L, SPECC1L-ADORA2A, SPEN, SPEN-AS1, SPESP1, SPG11, SPG21, SPHK1, SPIDR, SPIN1, SPINK2,
SPIRE1, SPIRE2, SPMIP4, SPNS1, SPOCK1, SPOP, SPOPL, SPOUT1, SPPL2A, SPPL2B, SPPL3, SPR, SPRED1, SPRY1, SPRY2, SPRY4, SPRYD3, SPRYD4, SPRYD7, SPSB3, SPTAN1, SPTB, SPTBN1, SPTSSA, SQLE,
SQLE-DT, SQSTM1, SRA1, SRBD1, SRC, SRCAP, SRCAP-AS1, SRCIN1, SRD5A1, SRD5A3, SRD5A3-AS1, SREBF1, SREBF2, SREK1, SRGAP1, SRGAP3, SRM, SRP54, SRP68, SRPK1, SRPK2, SRPRA, SRPRB, SRR, SRRD,
SRRM1, SRRM2, SRRM2-AS1, SRRM3, SRRM5, SRRT, SRSF1, SRSF11, SRSF2, SRSF4, SRSF5, SRSF6, SRSF7, SRSF8, SRSF9, SRXN1, SS18, SS18L1, SS18L2, SSB, SSBP2, SSBP3, SSBP4, SSC4D, SSH1,
SSH2, SSH3, SSNA1, SSR1, SSR4, SSR4P1, SSU72, SSU72-AS1, SSX2IP, ST13, ST3GAL1, ST3GAL2, ST3GAL3, ST3GAL4, ST3GAL5, ST6GAL1, ST6GALNAC2, ST6GALNAC6, ST7-OT4, ST7L, ST8SIA6, STAG1, STAG1-DT, STAG2, STAG3L5P,
STAM, STAM-DT, STAM2, STARD10, STARD3, STARD3NL, STARD4, STARD5, STARD6, STARD7, STARD9, STAT1, STAT2, STAT5A, STAT5B, STAU1, STAU2, STC2, STEAP1, STEAP2, STEAP2-AS1, STEAP3, STIL, STIM1, STIM1-AS1,
STIM2, STIM2-AS1, STIMATE, STIMATE-MUSTN1, STIP1, STK10, STK11, STK16, STK17B, STK24, STK25, STK26, STK32B, STK32C, STK33, STK35, STK38, STK38L, STK4, STK4-DT, STK40, STKLD1, STMN1, STMN3, STMP1,
STN1, STOML1, STON2, STRADA, STRADB, STRBP, STRIP1, STRIP2, STRN, STRN3, STRN4, STT3B, STX10, STX11, STX16, STX16-NPEPL1, STX18, STX18-AS1, STX1A, STX3, STX5, STX5-DT, STXBP1, STXBP2, STXBP4,
STXBP5, STXBP6, STYX, STYXL1, SUB1, SUCLA2, SUCLA2-AS1, SUCLG1, SUCLG2, SUCLG2-DT, SUCO, SUGCT, SUGP1, SUGP2, SUGT1, SUGT1-DT, SULF2, SULT6B1, SUMF2, SUMO2, SUMO3, SUN1, SUN2, SUPT20H, SUPT3H,
SUPT4H1, SUPT5H, SUPV3L1, SURF1, SURF2, SURF4, SUSD1, SUSD3, SUV39H1, SUV39H2, SVIL, SVIL-AS1, SWT1, SYBU, SYCE1L, SYCE2, SYCE3, SYCP2, SYDE1, SYDE2, SYK, SYMPK, SYN1, SYN3, SYNCRIP,
SYNE2, SYNGR2, SYNGR3, SYNJ1, SYNJ2, SYNM, SYNRG, SYP, SYPL1, SYPL2, SYS1, SYT17, SYT5, SYT7, SYVN1, SZRD1, SZT2, TAB1, TAB2, TACC1, TACC2, TACC3, TADA2A, TADA2B, TADA3,
TAF10, TAF12, TAF15, TAF1B, TAF1D, TAF3, TAF4, TAF4B, TAF5L, TAF6L, TAF8, TAF9, TAFA2, TAFAZZIN, TAGLN2, TALDO1, TANC1, TANGO2, TANGO6, TAOK1, TAOK2, TAOK3, TAP1, TAP2, TARBP1,
TARBP2, TARDBP, TARS3, TAS1R1, TASOR, TASOR2, TASP1, TAT-AS1, TATDN1, TATDN2, TAX1BP3, TBC1D10A, TBC1D13, TBC1D14, TBC1D17, TBC1D20, TBC1D22B, TBC1D24, TBC1D25, TBC1D31, TBC1D32, TBC1D5, TBC1D8, TBC1D8-AS1, TBC1D9,
TBC1D9B, TBCB, TBCCD1, TBCD, TBCEL, TBK1, TBKBP1, TBL1X, TBL2, TBL3, TBX1, TBX18, TBX2, TBX3, TBX6, TBXA2R, TBXAS1, TCAF1, TCAIM, TCAM1P, TCEA1, TCEA2, TCF12, TCF25, TCF3,
TCF7, TCFL5, TCHP, TCIRG1, TCOF1, TCP11L1, TCTA, TCTN1, TDH, TDH-AS1, TDP1, TDP2, TDRD3, TDRD7, TDRP, TEAD1, TEAD3, TEAD4, TEC, TECPR1, TECPR2, TECR, TEDC1, TEDC2, TEF,
TEFM, TELO2, TEN1, TEN1-CDK3, TENM3, TENT4A, TENT4B, TENT5A, TENT5C, TENT5C-DT, TEP1, TEPSIN, TERF2, TES, TESC, TET2, TET3, TEX10, TEX22, TEX261, TEX264, TEX30, TEX38, TF, TFAM,
TFAP2A, TFAP2E-AS1, TFAP4, TFB2M, TFDP1, TFDP2, TFEB, TFG, TFRC, TGFA, TGFB1, TGFB2, TGFBI, TGFBR1, TGFBR3, TGFBR3L, TGFBRAP1, TGIF1, TGIF2, TGIF2-RAB5IF, TGM2, TGS1, THAP12, THAP3, THAP4,
THAP5, THAP7, THAP7-AS1, THAP8, THAP9-AS1, THBS1, THBS3, THBS3-AS1, THBS4, THEM4, THEM6, THNSL1, THOC1, THOC3, THOC5, THOC6, THOC7, THOP1, THRAP3, THRB, THSD4, THTPA, THUMPD2, THUMPD3, THUMPD3-AS1,
THYN1, TICAM1, TICAM2, TIFA, TIGAR, TIGD1, TIGD2, TIGD3, TIGD5, TIGD6, TIGD7, TIMCC, TIMM13, TIMM21, TIMM22, TIMM29, TIMM44, TIMM50, TIMP3, TIPARP, TIPIN, TIRAP, TJAP1, TJP1, TJP2,
TJP3, TK1, TK2, TKFC, TLCD1, TLCD3A, TLCD3B, TLCD5, TLE1, TLE1-DT, TLE3, TLE6, TLK1, TLK2, TLL2, TLN1, TLN2, TLNRD1, TLR5, TLX1, TLX1NB, TM2D2, TM2D3, TM4SF19-AS1, TM6SF1,
TM6SF2, TM7SF2, TM7SF3, TM9SF1, TM9SF3, TMA16, TMA7, TMBIM1, TMBIM6, TMC6, TMC7, TMCC1, TMCC1-DT, TMCC2, TMCO1, TMCO4, TMCO6, TMED2, TMED3, TMED5, TMED8, TMED9, TMEM106B, TMEM106C, TMEM11,
TMEM11-DT, TMEM114, TMEM116, TMEM117, TMEM120A, TMEM120B, TMEM121, TMEM123, TMEM123-DT, TMEM127, TMEM128, TMEM129, TMEM131, TMEM131L, TMEM132A, TMEM132B, TMEM134, TMEM135, TMEM138, TMEM145, TMEM147, TMEM147-AS1, TMEM14A, TMEM14B, TMEM14B-DT,
TMEM14C, TMEM150A, TMEM165, TMEM169, TMEM170B, TMEM175, TMEM177, TMEM178A, TMEM178B, TMEM179B, TMEM18, TMEM18-DT, TMEM182, TMEM183A, TMEM184A, TMEM184B, TMEM186, TMEM187, TMEM198, TMEM198B, TMEM200A, TMEM200B, TMEM201, TMEM203, TMEM214,
TMEM216, TMEM217, TMEM219, TMEM220, TMEM220-AS1, TMEM222, TMEM223, TMEM230, TMEM231, TMEM237, TMEM242, TMEM248, TMEM25, TMEM250, TMEM254, TMEM258, TMEM259, TMEM260, TMEM263, TMEM263-DT, TMEM268, TMEM30A-DT, TMEM37, TMEM39A, TMEM39B,
TMEM41A, TMEM41B, TMEM42, TMEM43, TMEM44, TMEM45A, TMEM45B, TMEM50A, TMEM50B, TMEM51, TMEM51-AS1, TMEM52, TMEM59L, TMEM60, TMEM61, TMEM62, TMEM63A, TMEM63B, TMEM64, TMEM65, TMEM68, TMEM70, TMEM74B, TMEM79, TMEM80,
TMEM86A, TMEM87B, TMEM91, TMEM97, TMEM9B, TMOD2, TMPO, TMPO-AS1, TMPPE, TMSB10, TMTC2, TMTC4, TMUB1, TMX3, TMX4, TNFAIP1, TNFAIP2, TNFAIP3, TNFAIP8, TNFRSF10C, TNFRSF11A, TNFRSF12A, TNFRSF19, TNFRSF1B, TNFSF12,
TNFSF12-TNFSF13, TNIP1, TNIP2, TNK1, TNK2, TNKS2, TNKS2-DT, TNNC2, TNPO1, TNRC18, TNRC6A, TNRC6B, TNRC6C, TOB1, TOB1-AS1, TOB2, TOE1, TOM1, TOM1L1, TOMM20, TOMM20L, TOMM22, TOMM40, TOMM6, TONSL,
TOP1, TOP1MT, TOP2B, TOP3B, TOP6BL, TOR1A, TOR1B, TOR2A, TOR3A, TOR4A, TOX4, TP53BP1, TP53BP2, TP53I13, TP53I3, TP53INP1, TP53INP2, TP53TG5, TP73, TPCN1, TPCN2, TPD52, TPD52L2, TPGS1, TPGS2,
TPI1, TPK1, TPM1, TPM4, TPMT, TPRA1, TPRG1L, TPRN, TPST1, TPT1, TPTEP1, TRA2A, TRA2B, TRABD-AS1, TRABD2B, TRADD, TRAF1, TRAF2, TRAF3IP2-AS1, TRAF4, TRAF6, TRAF7, TRAK2, TRAM1, TRAM2,
TRAM2-AS1, TRAPPC1, TRAPPC10, TRAPPC11, TRAPPC12, TRAPPC14, TRAPPC2L, TRAPPC3, TRAPPC5, TRAV22, TRAV32, TRAV38-2DV8, TRDMT1, TRDN, TRIAP1, TRIB1, TRIB2, TRIB3, TRIM11, TRIM13, TRIM14, TRIM17, TRIM24, TRIM25, TRIM26,
TRIM27, TRIM28, TRIM32, TRIM33, TRIM35, TRIM36, TRIM37, TRIM39, TRIM4, TRIM45, TRIM47, TRIM52, TRIM62, TRIM65, TRIM67, TRIM7, TRIM71, TRIM8, TRIM9, TRIO, TRIP10, TRIP11, TRIP12, TRIP13, TRIR,
TRMO, TRMT11, TRMT112, TRMT1L, TRMT2A, TRMT44, TRMT6, TRMT61A, TRMT61B, TRMT9B, TRMU, TRNAU1AP, TRNP1, TRNT1, TRPC3, TRPC4AP, TRPM3, TRPT1, TRUB2, TSC2, TSC22D1, TSC22D1-AS1, TSC22D2, TSC22D4, TSEN15,
TSEN2, TSEN34, TSEN54, TSG101, TSGA10, TSLIG1, TSLIG3C, TSN, TSNARE1, TSNAXIP1, TSPAN10, TSPAN11, TSPAN12, TSPAN14, TSPAN3, TSPAN31, TSPAN4, TSPAN7, TSPAN9, TSPEAR-AS1, TSPOAP1, TSPOAP1-AS1, TSR1, TSR3, TSSC4,
TSSK3, TST, TSTD2, TSTD3, TTBK1, TTBK2, TTC12, TTC12-DT, TTC13, TTC14, TTC14-DT, TTC16, TTC17, TTC19, TTC21A, TTC21B, TTC23L, TTC23L-AS1, TTC28, TTC28-AS1, TTC3, TTC31, TTC36-AS1, TTC38, TTC39B,
TTC39C, TTC4, TTC6, TTC7A, TTC9C, TTF2, TTI2, TTLL1, TTLL11, TTLL12, TTLL13, TTLL3, TTLL4, TTLL7, TTLL9, TTPA, TTPAL, TTYH3, TUBA1B, TUBA1C, TUBA4A, TUBAP13, TUBB, TUBB2A, TUBB3,
TUBB4B, TUBB8, TUBG1, TUBG2, TUBGCP2, TUBGCP3, TUBGCP4, TUBGCP6, TUFM, TUFT1, TULP3, TULP4, TUSC2, TUT4, TUT7, TVP23C, TVP23C-CDRT4, TWF1, TWF2, TWF2-DT, TWSG1-DT, TXLNA, TXNDC11, TXNDC12, TXNDC15,
TXNDC17, TXNDC5, TXNDC9, TXNL4A, TXNRD2, TYMP, TYMS, TYSND1, TZMP1, U47924.2, UAP1, UAP1L1, UBA2, UBA5, UBA52, UBAC1, UBAC2, UBAC2-AS1, UBALD1, UBALD2, UBAP1, UBAP2, UBAP2L, UBC, UBE2B,
UBE2D1, UBE2D3, UBE2D4, UBE2E1, UBE2E2, UBE2E2-DT, UBE2E3, UBE2F, UBE2F-SCLY, UBE2G1, UBE2G2, UBE2H, UBE2I, UBE2J1, UBE2J2, UBE2K, UBE2L6, UBE2M, UBE2N, UBE2O, UBE2Q1, UBE2Q2, UBE2Q2P1, UBE2R2, UBE2S,
UBE2V1, UBE2V2, UBE2Z, UBE3C, UBE3D, UBE4B, UBFD1, UBIAD1, UBN1, UBOX5, UBP1, UBQLN1, UBQLN1-AS1, UBQLN4, UBR3, UBR4, UBTD1, UBTD2, UBTF, UBXN2A, UBXN2B, UBXN4, UBXN7, UCHL3, UCHL5,
UCK1, UCKL1, UCP2, UFD1, UFD1-AS1, UFL1, UFSP2, UGCG, UGDH, UGDH-AS1, UGGT1, UGGT2, UGP2, UHMK1, UHRF2, UICLM, UIMC1, ULK1, ULK3, UNC119, UNC119B, UNC13B, UNC45A, UNC5B, UNC79,
UNC80, UNC93B1, UNG, UNK, UNKL, UNKL-AS1, UPF1, UPF3A, UPP1, UPP2, UQCC4, UQCC5, UQCC6, UQCR11, UQCRC1, UQCRFS1-DT, UQCRH, URAHP, URB2, URGCP, URI1, UROD, UROS, USB1, USF1,
USF2, USH1G, USHBP1, USP1, USP10, USP12, USP13, USP14, USP15, USP19, USP2, USP2-AS1, USP20, USP21, USP22, USP24, USP27X, USP27X-DT, USP28, USP3, USP3-AS1, USP30, USP31, USP32, USP33,
USP34, USP34-DT, USP35, USP36, USP37, USP38, USP38-DT, USP39, USP4, USP40, USP42, USP44, USP45, USP46, USP46-DT, USP47, USP48, USP49, USP5, USP6NL, USP7, USP9X, USPL1, UTP18, UTP4,
UTRN, UTS2B, VAMP4, VAMP5, VAMP8, VANGL1, VANGL2, VAPA, VAPB, VARS1, VARS2, VASH1, VASN, VASP, VAT1, VAV2, VAX2, VCF1, VCL, VCP, VCPKMT, VDAC2, VDAC3, VEGFA, VEGFB,
VEGFC, VEPH1, VESTAR, VEZF1, VEZT, VGF, VGLL4, VHL, VIM, VIPR1, VIRMA, VIRMA-DT, VKORC1, VLDLR, VLDLR-AS1, VMA12, VMA21, VMA22, VMAC, VMP1, VOPP1, VPS13A, VPS13C, VPS13D, VPS16,
VPS18, VPS26B, VPS26C, VPS28, VPS29, VPS33A, VPS35, VPS35L, VPS36, VPS37A, VPS37B, VPS37C, VPS37D, VPS4A, VPS51, VPS53, VPS54, VPS9D1, VRK2, VSIG10, VSIG10L, VSIR, VSNL1, VSTM2L, VTI1B,
VWA1, VWA5B2, VWA8, VWA8-AS1, VWCE, WAC, WAPL, WAPL-DT, WARS1, WASF1, WASF2, WASF3, WASHC2A, WASHC2C, WASHC2FP, WASHC4, WASL, WASL-DT, WBP2, WBP4, WDCP, WDFY1, WDFY3-AS2, WDHD1, WDR1,
WDR11, WDR11-DT, WDR12, WDR18, WDR20, WDR24, WDR25, WDR27, WDR31, WDR35, WDR35-DT, WDR37, WDR38, WDR4, WDR43, WDR45B, WDR47, WDR5, WDR53, WDR54, WDR55, WDR59, WDR62, WDR70, WDR74,
WDR81, WDR82, WDR83, WDR88, WDR90, WDR91, WDSUB1, WDTC1, WEE1, WFDC3, WFS1, WHR1, WHRN, WHSC1L2P, WIPF2, WIPI1, WIPI2, WIZ, WNK1, WNK2, WNK4, WNT1, WNT10A, WNT11, WNT2B,
WNT3, WNT9B, WRAP73, WRNIP1, WSB1, WT1-AS, WTAP, WTIP, WWC1, WWC2, WWC2-AS2, WWOX, WWP2, WWTR1, XBP1, XPA, XPC, XPNPEP1, XPNPEP3, XPO1, XPO4, XPO5, XPO6, XPO7, XPOT,
XPOTP1, XRCC2, XRCC3, XRN1, XRN2, XRRA1, XTBD1, XXYLT1, XYLB, XYLT2, YAF2, YAP1, YAP1-DT, YARS1, YBEY, YBX1, YBX3, YDJC, YEATS4, YIF1A, YIF1B, YIPF1, YIPF2, YIPF3, YIPF4,
YJU2B, YKT6, YLPM1, YME1L1, YOD1, YPEL1, YPEL2, YPEL3, YPEL3-DT, YPEL5, YRDC, YTHDF1, YTHDF2, YTHDF3, YWHAB, YWHAH, YWHAQ, YWHAZ, YY1, YY1AP1, Y_RNA, Z93241.1, Z93930.2, Z94721.1, Z98752.4,
Z99572.1, ZAR1L, ZBED1, ZBED3-AS1, ZBED4, ZBED5, ZBED5-AS1, ZBED8L, ZBTB1, ZBTB11-AS1, ZBTB12, ZBTB14, ZBTB17, ZBTB2, ZBTB20, ZBTB22, ZBTB25, ZBTB33, ZBTB34, ZBTB35, ZBTB37, ZBTB38, ZBTB39, ZBTB4, ZBTB40,
ZBTB42, ZBTB44, ZBTB44-DT, ZBTB45, ZBTB46, ZBTB48, ZBTB49, ZBTB7A, ZBTB7B, ZBTB7C, ZBTB9, ZC2HC1C, ZC3H10, ZC3H12A, ZC3H12C, ZC3H14, ZC3H18, ZC3H3, ZC3H4, ZC3H6, ZC3H7A, ZC3H7B, ZC3HAV1, ZC4H2, ZCCHC14,
ZCCHC17, ZCCHC2, ZCCHC4, ZCWPW1, ZCWPW2, ZDBF2, ZDHHC1, ZDHHC12, ZDHHC13, ZDHHC14, ZDHHC16, ZDHHC17, ZDHHC2, ZDHHC20, ZDHHC21, ZDHHC24, ZDHHC3, ZDHHC4, ZDHHC5, ZDHHC7, ZDHHC8, ZDHHC8BP, ZEB1, ZEB1-AS1, ZER1,
ZFAND1, ZFAND2A, ZFAND2A-DT, ZFAND2B, ZFAND3, ZFAND3-DT, ZFAND4, ZFAND5, ZFAND6, ZFAS1, ZFAT, ZFHX2, ZFP1, ZFP14, ZFP30, ZFP36, ZFP36L1, ZFP36L2, ZFP41, ZFP62, ZFP64, ZFP69, ZFP69B, ZFP82, ZFP90,
ZFPL1, ZFPM1, ZFR, ZFTA, ZFTRAF1, ZFX, ZFX-AS1, ZFY, ZFYVE19, ZFYVE21, ZFYVE28, ZFYVE9, ZGPAT, ZHX1, ZHX1-C8orf76, ZHX2, ZHX3, ZKSCAN2, ZKSCAN2-DT, ZMAT3, ZMIZ1, ZMIZ1-AS1, ZMIZ2, ZMYM2, ZMYM4,
ZMYM5, ZMYND12, ZMYND15, ZMYND19, ZNF10, ZNF106, ZNF12, ZNF133, ZNF140, ZNF142, ZNF143, ZNF143-AS1, ZNF148, ZNF174, ZNF18, ZNF180, ZNF181, ZNF185, ZNF19, ZNF200, ZNF202, ZNF212, ZNF213, ZNF213-AS1, ZNF217,
ZNF219, ZNF22-AS1, ZNF23, ZNF232, ZNF232-AS1, ZNF236-DT, ZNF248, ZNF25-DT, ZNF251, ZNF252P, ZNF252P-AS1, ZNF260, ZNF263, ZNF264, ZNF267, ZNF274, ZNF276, ZNF277, ZNF280B, ZNF280D, ZNF281, ZNF292, ZNF3, ZNF30, ZNF318,
ZNF319, ZNF32, ZNF324, ZNF324B, ZNF326, ZNF329, ZNF331, ZNF333, ZNF335, ZNF337-AS1, ZNF34, ZNF341, ZNF341-AS1, ZNF343, ZNF346, ZNF354A, ZNF354B, ZNF367, ZNF384, ZNF391, ZNF397, ZNF398, ZNF407-AS1, ZNF410, ZNF420,
ZNF425, ZNF428, ZNF436, ZNF436-AS1, ZNF438, ZNF445, ZNF446, ZNF451, ZNF467, ZNF48, ZNF487, ZNF488, ZNF496, ZNF497, ZNF500, ZNF501, ZNF503, ZNF503-AS2, ZNF507, ZNF511, ZNF511-PRAP1, ZNF512B, ZNF513, ZNF517, ZNF524,
ZNF526, ZNF527, ZNF536, ZNF544, ZNF549, ZNF554, ZNF555, ZNF557, ZNF558, ZNF569, ZNF57, ZNF570, ZNF574, ZNF576, ZNF580, ZNF581, ZNF583, ZNF584, ZNF589, ZNF593, ZNF594, ZNF594-DT, ZNF598, ZNF606, ZNF606-AS1,
ZNF607, ZNF609, ZNF621, ZNF623, ZNF624, ZNF628, ZNF638, ZNF639, ZNF641, ZNF644, ZNF646, ZNF652, ZNF652-AS1, ZNF653, ZNF654, ZNF655, ZNF668, ZNF672, ZNF680, ZNF687, ZNF687-AS1, ZNF688, ZNF689, ZNF692, ZNF692-DT,
ZNF696, ZNF697, ZNF7, ZNF70, ZNF703, ZNF704, ZNF706, ZNF71, ZNF710, ZNF713, ZNF721, ZNF74, ZNF740, ZNF746, ZNF747, ZNF747-DT, ZNF76, ZNF767P, ZNF768, ZNF77, ZNF770, ZNF771, ZNF773, ZNF775, ZNF778,
ZNF778-DT, ZNF782, ZNF785, ZNF786, ZNF787, ZNF789, ZNF792, ZNF800, ZNF821, ZNF839, ZNF84, ZNF84-DT, ZNF843, ZNF852, ZNF860, ZNF865, ZNF879, ZNF891, ZNF892, ZNFX1, ZNHIT1, ZNRD2, ZNRF1, ZNRF2, ZNRF3,
ZPLD2P, ZRANB3, ZSCAN2, ZSCAN22, ZSCAN25, ZSCAN29, ZSCAN32, ZSWIM6, ZSWIM7, ZSWIM9, ZXDC, ZYG11A, ZYG11B, ZYX, ZZEF1, ZZZ3
